GO term: modulation of excitatory postsynaptic potential
Species: Canis lupus familiaris
Database: Gene Ontology annotations
Description: Any process that modulates the frequency, rate or extent of excitatory postsynaptic potential (EPSP). EPSP is a process that leads to a temporary increase in postsynaptic potential due to the flow of positively charged ions into the postsynaptic cell. The flow of ions that causes an EPSP is an excitatory postsynaptic current (EPSC) and makes it easier for the neuron to fire an action potential.
Identifier: GO:0098815
Parent terms: is a regulation of signal transduction; is a regulation of nervous system process; is a regulation of membrane potential; is a modulation of chemical synaptic transmission
Regulates: regulates excitatory postsynaptic potential
Child terms with annotated genes: regulation of mini excitatory postsynaptic potential (1); negative regulation of excitatory postsynaptic potential (3); positive regulation of excitatory postsynaptic potential (9)
Aspect: biological process
Evidence codes: IEA electronic annotation

Genes annotated directly (2):
- CHRNA7 (cholinergic receptor nicotinic alpha 7 subunit): involved in, IEA
- MAPK8IP2 (mitogen-activated protein kinase 8 interacting protein 2): involved in, IEA

Further genes annotated to more specific terms (11):
ADRB2 CBLN1 CUX2 LRRK2 NETO1 NLGN1 NLGN2 SHANK1 SHANK3 STX1B TMEM25
